Organism: Homo sapiens
Source: Harmonizome dataset CTD Gene-Chemical Interactions
Set type: chemical
Association: gene-chemical associations by manual literature curation
Measurement: association by literature curation

Genes (23):
LPL LDLR INHBA INHA ESR2 NR5A1 INHBB SREBF2 SREBF1 IL1B RORC CYP27A1 CXCL8 ABCA1 ESR1 IL6 NR1H3 CYP7A1 PPARA HMGCR CYP7B1 STAR PPARG

Set: 25-hydroxycholesterol
A 25-hydroxy steroid that has formula C27H46O2. (Chemical Entities of Biological Interest Ontology, CHEBI_42977)
Link: http://ctdbase.org/detail.go?type=chem&acc=C007997
